GO term: regulation of cell morphogenesis
Species: Candida tropicalis MYA-3404
Database: Gene Ontology annotations
Description: Any process that modulates the frequency, rate or extent of cell morphogenesis. Cell morphogenesis is the developmental process in which the shape of a cell is generated and organized.
Identifier: GO:0022604
Parent terms: is a regulation of anatomical structure morphogenesis
Regulates: regulates cell morphogenesis
Aspect: biological process
Evidence codes: IEA electronic annotation

Genes annotated directly (1):
- PDE2 (3',5'-cyclic-nucleotide phosphodiesterase): acts upstream of or within, IEA
